Set: cul3-ring ubiquitin ligase complex
Species: Homo sapiens
Database: Harmonizome dataset COMPARTMENTS Text-mining Protein Localization Evidence Scores
Description: A ubiquitin ligase complex in which a cullin from the Cul3 subfamily and a RING domain protein form the catalytic core; substrate specificity is conferred by a BTB-domain-containing protein. (Gene Ontology, GO_0031463)
Set type: cellular component
Association: protein-cellular component associations from automated text-mining of biomedical literature
Measurement: association by text-mining

Genes (32):
- BCR (BCR activator of RhoGEF and GTPase)
- RARA (retinoic acid receptor alpha)
- FLT3 (fms related receptor tyrosine kinase 3)
- ABL2 (ABL proto-oncogene 2, non-receptor tyrosine kinase)
- TAL2 (TAL bHLH transcription factor 2)
- KLHL3 (kelch like family member 3)
- FER (FER tyrosine kinase)
- MYH11 (myosin heavy chain 11)
- CD33 (CD33 molecule)
- CD34 (CD34 molecule)
- PML (PML nuclear body scaffold)
- FUT4 (fucosyltransferase 4)
- NCAM1 (neural cell adhesion molecule 1)
- CUL3 (cullin 3)
- IGLV7-43 (immunoglobulin lambda variable 7-43)
- CUL7 (cullin 7)
- CRYBB2 (crystallin beta B2)
- PGM3 (phosphoglucomutase 3)
- CD7 (CD7 molecule)
- CD19 (CD19 molecule)
- MLLT1 (MLLT1 super elongation complex subunit)
- CD9 (CD9 molecule)
- DEK (DEK proto-oncogene)
- CHMP2A (charged multivesicular body protein 2A)
- WT1 (WT1 transcription factor)
- TAL1 (TAL bHLH transcription factor 1, erythroid differentiation factor)
- ITGAM (integrin subunit alpha M)
- HMBS (hydroxymethylbilane synthase)
- ASRGL1 (asparaginase and isoaspartyl peptidase 1)
- PDGFB (platelet derived growth factor subunit B)
- KMT2A (lysine methyltransferase 2A)
- HLA-G (major histocompatibility complex, class I, G)
